Phenotype: glomerular filtration
Species: Danio rerio
Database: ZFIN single-gene phenotypes, by affected structure or process
Description: The process in which plasma is filtered through the glomerular membrane which consists of capillary endothelial cells, the basement membrane, and epithelial cells. The glomerular filtrate is the same as plasma except it has no significant amount of protein.
Identifier: GO:0003094
Parent terms: is a renal filtration
Aspect: biological process

Genes whose perturbation gives this phenotype (49):
- anln (anillin, actin binding protein): (disrupted) AB + MO3-anln ZDB-PUB-140513-261; (disrupted) lri500Tg + MO3-anln ZDB-PUB-140513-261
- apol1 (apolipoprotein L1): (decreased occurrence) lri500Tg + MO3-apol1 ZDB-PUB-160504-7; (disrupted) AB/EKW + MO2-apol1 ZDB-PUB-150707-1; (process quality) WT + MO1-apol1 ZDB-PUB-141010-4
- atp5if1a (ATP synthase inhibitory factor subunit 1a): (disrupted) AB/EKW + MO2-atp5if1a ZDB-PUB-150707-1
- camk2g1 (calcium/calmodulin dependent protein kinase II gamma 1): (disrupted) WT + MO1-camk2g1 ZDB-PUB-110719-12
- cd2ap (CD2 associated protein): (disrupted) AB + MO1-cd2ap ZDB-PUB-170214-186; (disrupted) AB + MO1-cd2ap ZDB-PUB-070820-10; (disrupted) WT + MO1-cd2ap + MO4-tp53 ZDB-PUB-141003-5
- cfl1 (cofilin 1): (disrupted) li1Tg + MO1-cfl1 (AB/TU) ZDB-PUB-100929-28; (disrupted) AB + MO1-cfl1 ZDB-PUB-100929-28; (disrupted) cfl1<hi3736aTg/hi3736aTg> (AB) ZDB-PUB-100929-28
- cldn5a (claudin 5a): (disrupted) WT + MO1-cldn5a ZDB-PUB-090429-8
- col4a3 (collagen, type IV, alpha 3): (disrupted) WT + CRISPR1-col4a3 + CRISPR2-col4a3 + CRISPR3-col4a3 + CRISPR4-col4a3 ZDB-PUB-220622-39
- col4a4 (collagen, type IV, alpha 4): (disrupted) WT + CRISPR1-col4a4 + CRISPR2-col4a4 + CRISPR3-col4a4 + CRISPR4-col4a4 ZDB-PUB-220622-39
- crb2b (crumbs cell polarity complex component 2b): (disrupted) WT + MO1-crb2b ZDB-PUB-090429-8; (disrupted) WT + MO3-crb2b ZDB-PUB-090429-8
- ctnnb1 (catenin beta 1): (process quality) lri500Tg + MO3-ctnnb1 ZDB-PUB-170526-11
- dnm2b (dynamin 2b): (disrupted) AB + MO1-dnm2b ZDB-PUB-170214-186; (process quality) AB/TL + MO1-dnm2b ZDB-PUB-181024-7
- emp2 (epithelial membrane protein 2): (process quality) WT + MO4-emp2 + MO4-tp53 ZDB-PUB-140513-5; (process quality) WT + MO3-emp2 + MO4-tp53 ZDB-PUB-140513-5; (process quality) WT + MO2-emp2 + MO4-tp53 ZDB-PUB-140513-5
- farp1 (FERM, ARH/RhoGEF and pleckstrin domain protein 1): (disrupted) lri500Tg + MO1-farp1 ZDB-PUB-180526-7
- glcci1a (glucocorticoid induced 1a): (disrupted) AB + MO1-glcci1a ZDB-PUB-111011-29
- inf2 (inverted formin 2): (disrupted) AB + MO2-inf2 ZDB-PUB-170214-186; (disrupted) WT + MO1-inf2 ZDB-PUB-150619-3
- iqgap2 (IQ motif containing GTPase activating protein 2): (disrupted) WT + MO2-iqgap2 ZDB-PUB-150711-12; (disrupted) WT + MO4-iqgap2 ZDB-PUB-150711-12
- kirrel1b (kirre like nephrin family adhesion molecule 1b): (disrupted) WT + MO1-kirrel1b ZDB-PUB-100322-2
- kirrel2 (kirre like nephrin family adhesion molecule 2): (disrupted) WT + MO3-kirrel3l ZDB-PUB-100322-2
- kmo (kynurenine 3-monooxygenase): (disrupted) AB + MO2-kmo ZDB-PUB-160330-9; (disrupted) AB + MO1-kmo ZDB-PUB-160330-9
- myh9a (myosin, heavy chain 9a, non-muscle): (disrupted) AB/EKW + MO1-myh9a ZDB-PUB-150707-1; (decreased rate) WT + MO1-myh9a ZDB-PUB-141010-4; (decreased process quality) WT + MO1-myh9a ZDB-PUB-141010-4; 2 more
- myo1ca (myosin Ic, paralog a): (decreased functionality) zf34Tg + MO2-myo1ca ZDB-PUB-130708-12; (decreased functionality) zf34Tg + MO1-myo1ca ZDB-PUB-130708-12
- myo1cb (myosin Ic, paralog b): (decreased functionality) zf34Tg + MO1-myo1cb ZDB-PUB-130708-12; (decreased functionality) zf34Tg + MO2-myo1cb ZDB-PUB-130708-12
- noto (notochord homeobox): (decreased process quality) noto<n1/n1> (AB) ZDB-PUB-000824-1
- nphs1 (NPHS1 adhesion molecule, nephrin): (disrupted) AB + MO1-nphs1 ZDB-PUB-111011-29; (disrupted) AB + MO1-nphs1 ZDB-PUB-170214-186
- nphs2 (NPHS2 stomatin family member, podocin): (disrupted) AB + MO2-nphs2 ZDB-PUB-070820-10
- npnta (nephronectin a): (disrupted) lri500Tg + MO2-npnta ZDB-PUB-170510-23
- nup133 (nucleoporin 133): (decreased process quality) WT + MO2-nup133 + MO3-nup133 ZDB-PUB-190322-5
- ofd1 (OFD1 centriole and centriolar satellite protein): (disrupted) WT + MO1-ofd1 ZDB-PUB-081031-7
- osbpl7 (oxysterol binding protein-like 7): (decreased process quality) lri500Tg + MO2-osbpl7 ZDB-PUB-240704-15; (decreased process quality) lri500Tg + MO1-osbpl7 ZDB-PUB-240704-15
- p4htmb (prolyl 4-hydroxylase, transmembrane b): (disrupted) WT + MO1-p4htmb ZDB-PUB-101027-9
- prkceb (protein kinase C, epsilon b): (disrupted) AB + MO1-prkceb ZDB-PUB-170214-186
- rabgef1 (RAB guanine nucleotide exchange factor (GEF) 1): (disrupted) WT + MO1-rabgef1 ZDB-PUB-090429-8
- ralgps1 (Ral GEF with PH domain and SH3 binding motif 1): (disrupted) WT + MO1-ralgps1 ZDB-PUB-090429-8
- rapgef2b (Rap guanine nucleotide exchange factor 2b): (disrupted) WT + MO1-rapgef2b ZDB-PUB-090429-8
- schip1 (schwannomin interacting protein 1): (disrupted) WT + MO1-schip1 ZDB-PUB-150326-1
- septin15 (septin 15): (decreased process quality) WT + MO1-septin15 ZDB-PUB-140410-21
- shank3b (SH3 and multiple ankyrin repeat domains 3b): (disrupted) WT + MO1-shank3b ZDB-PUB-090429-8
- shroom3 (shroom family member 3): (disrupted) WT + MO2-shroom3 + MO4-tp53 ZDB-PUB-141003-5
- slc43a1a (solute carrier family 43 member 1a): (disrupted) WT + MO2-slc43a1a ZDB-PUB-090518-25
- sulf1 (sulfatase 1): (process quality) lri500Tg + MO4-sulf1 ZDB-PUB-190821-4
- sulf2a (sulfatase 2a): (process quality) lri500Tg + MO2-sulf2a ZDB-PUB-190821-4
- sulf2b (sulfatase 2b): (process quality) lri500Tg + MO1-sulf2b ZDB-PUB-190821-4
- tbc1d8b (TBC1 domain family member 8B): (process quality) tbc1d8b<sa999/sa999> ZDB-PUB-190122-3
- tmem234 (transmembrane protein 234): (disrupted) ki1Tg + MO1-tmem234 ZDB-PUB-150918-11
- tyro3 (TYRO3 protein tyrosine kinase): (disrupted) WT + MO1-tyro3 ZDB-PUB-181116-2
- vegfaa (vascular endothelial growth factor Aa): (disrupted) lri500Tg + MO10-vegfaa ZDB-PUB-170510-23
- vhl (von Hippel-Lindau tumor suppressor): (disrupted) WT + MO2-vhl ZDB-PUB-150722-7
- wt1a (WT1 transcription factor a): (disrupted) EKW + MO2-wt1a ZDB-PUB-140826-17
